synovitis
Xenopus tropicalis, Alliance of Genome Resources disease annotations

A connective tissue disease that results in inflammation located in synovial membrane that lines a synovial joint which causes pain and swelling.

Identifier: DOID:2703
Synonyms: synovial hypertrophies; Synovial Hypertrophy; Synovial Thickening; synovitides
Parent terms: is a arthropathy; is a connective tissue disease
Child terms with annotated genes: camptodactyly-arthropathy-coxa vara-pericarditis syndrome (1)
Evidence codes: IEA electronic annotation

Associated genes (2):
- mhc1-uaa (major histocompatibility complex, class I, UA alpha chain): implicated via orthology, IEA based on HLA-B (Hsa)
- mhc1-uca (major histocompatibility complex, class 1, UC alpha chain): implicated via orthology, IEA based on HLA-B (Hsa)

Further genes annotated to more specific terms (1):
prg4
